Organism: Rattus norvegicus
Source: Alliance of Genome Resources disease annotations
Evidence codes: IEA electronic annotation

Associated genes (5):
- Acta2 (actin alpha 2, smooth muscle): marker via orthology, IEA based on ACTA2 (Hsa)
- Foxc2 (forkhead box C2): implicated via orthology, IEA based on FOXC2 (Hsa)
- Gjc2 (gap junction protein, gamma 2): implicated via orthology, IEA based on GJC2 (Hsa)
- Pgf (placental growth factor): marker via orthology, IEA based on PGF (Hsa)
- Ptpn14 (protein tyrosine phosphatase, non-receptor type 14): implicated via orthology, IEA based on PTPN14 (Hsa)

Further genes annotated to more specific terms (17):
- Ephb4 (EPH receptor B4)
- Kif11 (kinesin family member 11)
- Adamts3 (ADAM metallopeptidase with thrombospondin type 1, motif 3)
- Ikbkg (inhibitor of nuclear factor kappa B kinase regulatory subunit gamma)
- Tie1 (tyrosine kinase with immunoglobulin-like and EGF-like domains 1)
- Calcrl (calcitonin receptor like receptor)
- Fat4 (FAT atypical cadherin 4)
- Erg (ETS transcription factor ERG)
- Flt4 (Fms related receptor tyrosine kinase 4)
- Piezo1 (piezo-type mechanosensitive ion channel component 1)
- Ccbe1 (collagen and calcium binding EGF domains 1)
- Angpt2 (angiopoietin 2)
- Mdfic (MyoD family inhibitor domain containing)
- Sox18 (SRY-box transcription factor 18)
- Celsr1 (cadherin, EGF LAG seven-pass G-type receptor 1)
- Vegfc (vascular endothelial growth factor C)
- Thsd1 (thrombospondin type 1 domain containing 1)

Disease: lymphedema
A lymphatic system disease that is characterized by the abnormal accumulation of lymph fluid in the body's tissues, leading to swelling.
Identifier: DOID:4977
Synonyms: early onset lymphedema; lymphatic edema; lymphedemas; lymphoedema; Nonne Milroy disease; Nonne Milroy lymphedema
Parent terms: is a lymphatic system disease
Child terms with annotated genes: yellow nail syndrome (1); hereditary lymphedema (12); microcephaly with or without chorioretinopathy, lymphedema, or mental retardation (1); Hennekam syndrome (3); ectodermal dysplasia and immunodeficiency 1 (1); hypotrichosis-lymphedema-telangiectasia syndrome (1); lymphedema-distichiasis syndrome (1)
